# Aorta

Organism: Mus musculus
Source: miEAA, miRWalk Organs mature

microRNAs (3):
mmu-miR-130a-3p mmu-miR-15a-5p mmu-miR-497a-5p
